Organism: Schizosaccharomyces pombe
Source: PomBase single-locus phenotype annotations

Genes whose perturbation gives this phenotype (2):
- clp1 (Cdc14 family protein phosphatase Clp1): clp1delta (deletion, Other) PMID:28103117; clp1-C286S (amino_acid_mutation, Not assayed or wild type, Plasmid maintenance assay) PMID:21965289
- pab1 (serine/threonine protein phosphatase PP2A regulatory subunit B-55 Pab1): pab1delta (deletion, Other) PMID:28103117

Phenotype: decreased protein dephosphorylation during vegetative growth
A cellular process phenotype observed in the vegetative growth phase of the life cycle in which the dephosphorylation of one or more specific proteins, or of specific protein sites, occurs to a lower extent than normal.
Identifier: FYPO:0005957
Synonyms: reduced protein dephosphorylation during vegetative growth
Parent terms: is a abnormal protein dephosphorylation during vegetative growth
